Organism: Homo sapiens
Source: miEAA, KEGG mature

microRNAs (414):
hsa-let-7a-5p, hsa-let-7b-5p, hsa-let-7f-5p, hsa-miR-1-3p, hsa-miR-100-5p, hsa-miR-103a-3p, hsa-miR-106a-5p, hsa-miR-106b-5p, hsa-miR-107, hsa-miR-122-5p, hsa-miR-1226-3p, hsa-miR-1228-3p, hsa-miR-1234-3p, hsa-miR-1237-5p, hsa-miR-124-3p, hsa-miR-1245a, hsa-miR-1247-3p, hsa-miR-1250-3p, hsa-miR-1252-5p, hsa-miR-1255a, hsa-miR-1255b-2-3p, hsa-miR-1255b-5p, hsa-miR-126-5p, hsa-miR-1270, hsa-miR-1271-3p,
hsa-miR-128-3p, hsa-miR-1281, hsa-miR-1282, hsa-miR-1283, hsa-miR-1286, hsa-miR-129-5p, hsa-miR-1291, hsa-miR-1293, hsa-miR-1296-3p, hsa-miR-1297, hsa-miR-1304-3p, hsa-miR-130b-5p, hsa-miR-1321, hsa-miR-1343-3p, hsa-miR-135a-3p, hsa-miR-139-3p, hsa-miR-143-3p, hsa-miR-143-5p, hsa-miR-145-5p, hsa-miR-146a-3p, hsa-miR-147a, hsa-miR-148b-3p, hsa-miR-149-5p, hsa-miR-150-5p, hsa-miR-152-3p,
hsa-miR-153-5p, hsa-miR-155-5p, hsa-miR-15a-5p, hsa-miR-15b-5p, hsa-miR-16-5p, hsa-miR-17-5p, hsa-miR-181a-5p, hsa-miR-181b-2-3p, hsa-miR-181b-3p, hsa-miR-181b-5p, hsa-miR-181c-5p, hsa-miR-181d-5p, hsa-miR-1827, hsa-miR-185-5p, hsa-miR-186-3p, hsa-miR-186-5p, hsa-miR-1910-3p, hsa-miR-192-5p, hsa-miR-193b-3p, hsa-miR-194-3p, hsa-miR-195-5p, hsa-miR-1976, hsa-miR-204-5p, hsa-miR-20a-5p, hsa-miR-20b-3p,
hsa-miR-20b-5p, hsa-miR-211-5p, hsa-miR-2110, hsa-miR-214-5p, hsa-miR-215-5p, hsa-miR-216a-5p, hsa-miR-216b-5p, hsa-miR-218-5p, hsa-miR-219b-3p, hsa-miR-23a-5p, hsa-miR-23b-5p, hsa-miR-24-3p, hsa-miR-2467-3p, hsa-miR-26a-5p, hsa-miR-26b-5p, hsa-miR-27a-3p, hsa-miR-27b-3p, hsa-miR-301a-5p, hsa-miR-301b-5p, hsa-miR-302a-3p, hsa-miR-302b-3p, hsa-miR-302c-3p, hsa-miR-302d-3p, hsa-miR-302e, hsa-miR-302f,
hsa-miR-3064-5p, hsa-miR-3065-3p, hsa-miR-30a-3p, hsa-miR-30a-5p, hsa-miR-30d-3p, hsa-miR-30e-3p, hsa-miR-3116, hsa-miR-3122, hsa-miR-3123, hsa-miR-3126-3p, hsa-miR-3134, hsa-miR-3135b, hsa-miR-3151-5p, hsa-miR-3159, hsa-miR-3162-5p, hsa-miR-3165, hsa-miR-3187-3p, hsa-miR-3188, hsa-miR-3190-5p, hsa-miR-320e, hsa-miR-323b-5p, hsa-miR-328-3p, hsa-miR-328-5p, hsa-miR-335-3p, hsa-miR-335-5p,
hsa-miR-339-5p, hsa-miR-342-3p, hsa-miR-34a-5p, hsa-miR-3605-5p, hsa-miR-3612, hsa-miR-3614-5p, hsa-miR-3622a-3p, hsa-miR-3622b-3p, hsa-miR-3622b-5p, hsa-miR-363-5p, hsa-miR-3650, hsa-miR-3652, hsa-miR-365a-3p, hsa-miR-365b-3p, hsa-miR-3664-5p, hsa-miR-3672, hsa-miR-3677-5p, hsa-miR-3680-3p, hsa-miR-3689d, hsa-miR-370-5p, hsa-miR-3714, hsa-miR-372-3p, hsa-miR-373-3p, hsa-miR-377-3p, hsa-miR-383-3p,
hsa-miR-383-5p, hsa-miR-3911, hsa-miR-3913-5p, hsa-miR-3919, hsa-miR-3921, hsa-miR-3926, hsa-miR-3928-3p, hsa-miR-3937, hsa-miR-410-5p, hsa-miR-421, hsa-miR-424-5p, hsa-miR-4252, hsa-miR-4257, hsa-miR-4271, hsa-miR-4275, hsa-miR-4276, hsa-miR-4279, hsa-miR-4282, hsa-miR-4284, hsa-miR-4294, hsa-miR-4306, hsa-miR-4311, hsa-miR-4320, hsa-miR-4325, hsa-miR-4420,
hsa-miR-4421, hsa-miR-4430, hsa-miR-4433a-3p, hsa-miR-4434, hsa-miR-4436a, hsa-miR-4446-5p, hsa-miR-4447, hsa-miR-4460, hsa-miR-4465, hsa-miR-4468, hsa-miR-4472, hsa-miR-4474-3p, hsa-miR-4483, hsa-miR-4485-5p, hsa-miR-4486, hsa-miR-4488, hsa-miR-450a-1-3p, hsa-miR-4516, hsa-miR-4519, hsa-miR-4520-2-3p, hsa-miR-4520-3p, hsa-miR-4529-3p, hsa-miR-4529-5p, hsa-miR-4531, hsa-miR-4534,
hsa-miR-455-3p, hsa-miR-4638-5p, hsa-miR-4639-3p, hsa-miR-4644, hsa-miR-4649-3p, hsa-miR-4649-5p, hsa-miR-4653-5p, hsa-miR-4662a-3p, hsa-miR-4665-3p, hsa-miR-4690-5p, hsa-miR-4697-5p, hsa-miR-4699-5p, hsa-miR-4703-3p, hsa-miR-4709-3p, hsa-miR-4722-3p, hsa-miR-4725-3p, hsa-miR-4727-3p, hsa-miR-4739, hsa-miR-4740-3p, hsa-miR-4747-5p, hsa-miR-4755-5p, hsa-miR-4756-5p, hsa-miR-4765, hsa-miR-4768-3p, hsa-miR-4770,
hsa-miR-4772-3p, hsa-miR-4793-3p, hsa-miR-4794, hsa-miR-4797-5p, hsa-miR-484, hsa-miR-491-5p, hsa-miR-493-3p, hsa-miR-494-5p, hsa-miR-497-5p, hsa-miR-498-5p, hsa-miR-5000-3p, hsa-miR-5000-5p, hsa-miR-5001-3p, hsa-miR-5004-3p, hsa-miR-5006-3p, hsa-miR-5008-5p, hsa-miR-504-3p, hsa-miR-508-5p, hsa-miR-5089-5p, hsa-miR-516a-3p, hsa-miR-516b-3p, hsa-miR-5190, hsa-miR-5192, hsa-miR-5196-5p, hsa-miR-519d-3p,
hsa-miR-520a-3p, hsa-miR-520b-3p, hsa-miR-520c-3p, hsa-miR-520d-3p, hsa-miR-520e-3p, hsa-miR-520f-3p, hsa-miR-520g-3p, hsa-miR-520h, hsa-miR-526b-3p, hsa-miR-526b-5p, hsa-miR-539-5p, hsa-miR-544b, hsa-miR-548a-3p, hsa-miR-548s, hsa-miR-550a-3-5p, hsa-miR-550a-5p, hsa-miR-550b-2-5p, hsa-miR-556-3p, hsa-miR-5571-5p, hsa-miR-5580-3p, hsa-miR-5585-3p, hsa-miR-5586-3p, hsa-miR-561-5p, hsa-miR-564, hsa-miR-5693,
hsa-miR-5698, hsa-miR-5699-3p, hsa-miR-5703, hsa-miR-574-5p, hsa-miR-580-3p, hsa-miR-582-3p, hsa-miR-595, hsa-miR-6077, hsa-miR-6084, hsa-miR-6088, hsa-miR-6089, hsa-miR-609, hsa-miR-6134, hsa-miR-615-3p, hsa-miR-616-3p, hsa-miR-619-5p, hsa-miR-620, hsa-miR-623, hsa-miR-627-3p, hsa-miR-636, hsa-miR-640, hsa-miR-644a, hsa-miR-6499-3p, hsa-miR-650, hsa-miR-6504-3p,
hsa-miR-6504-5p, hsa-miR-6506-5p, hsa-miR-6511a-5p, hsa-miR-6512-3p, hsa-miR-6513-5p, hsa-miR-6514-3p, hsa-miR-6516-5p, hsa-miR-653-3p, hsa-miR-660-3p, hsa-miR-661, hsa-miR-663b, hsa-miR-664a-5p, hsa-miR-6716-5p, hsa-miR-6720-5p, hsa-miR-6727-3p, hsa-miR-6729-5p, hsa-miR-6742-3p, hsa-miR-6742-5p, hsa-miR-6745, hsa-miR-6747-3p, hsa-miR-6748-5p, hsa-miR-6755-5p, hsa-miR-6756-5p, hsa-miR-6760-5p, hsa-miR-6762-5p,
hsa-miR-6765-3p, hsa-miR-6766-5p, hsa-miR-6769a-5p, hsa-miR-6769b-5p, hsa-miR-6770-5p, hsa-miR-6771-3p, hsa-miR-6772-5p, hsa-miR-6775-3p, hsa-miR-6776-5p, hsa-miR-6778-3p, hsa-miR-6780b-5p, hsa-miR-6783-3p, hsa-miR-6787-3p, hsa-miR-6788-3p, hsa-miR-6790-3p, hsa-miR-6791-3p, hsa-miR-6794-3p, hsa-miR-6795-5p, hsa-miR-6796-5p, hsa-miR-6800-5p, hsa-miR-6806-5p, hsa-miR-6807-5p, hsa-miR-6808-5p, hsa-miR-6811-3p, hsa-miR-6816-3p,
hsa-miR-6821-3p, hsa-miR-6822-3p, hsa-miR-6829-3p, hsa-miR-6830-5p, hsa-miR-6836-3p, hsa-miR-6838-5p, hsa-miR-6840-3p, hsa-miR-6842-3p, hsa-miR-6845-5p, hsa-miR-6846-5p, hsa-miR-6847-3p, hsa-miR-6847-5p, hsa-miR-6848-5p, hsa-miR-6849-3p, hsa-miR-6851-3p, hsa-miR-6851-5p, hsa-miR-6852-5p, hsa-miR-6864-3p, hsa-miR-6867-5p, hsa-miR-6872-3p, hsa-miR-6885-5p, hsa-miR-6887-5p, hsa-miR-6889-3p, hsa-miR-6890-3p, hsa-miR-6893-5p,
hsa-miR-6894-5p, hsa-miR-7-5p, hsa-miR-7107-5p, hsa-miR-7108-5p, hsa-miR-7109-5p, hsa-miR-711, hsa-miR-7151-3p, hsa-miR-7162-3p, hsa-miR-7162-5p, hsa-miR-718, hsa-miR-759, hsa-miR-760, hsa-miR-765, hsa-miR-766-3p, hsa-miR-766-5p, hsa-miR-7703, hsa-miR-7850-5p, hsa-miR-7855-5p, hsa-miR-7977, hsa-miR-802, hsa-miR-8057, hsa-miR-8060, hsa-miR-8070, hsa-miR-8075, hsa-miR-8079,
hsa-miR-8082, hsa-miR-8485, hsa-miR-873-3p, hsa-miR-873-5p, hsa-miR-877-3p, hsa-miR-887-5p, hsa-miR-890, hsa-miR-891b, hsa-miR-92a-3p, hsa-miR-92b-5p, hsa-miR-93-5p, hsa-miR-939-3p, hsa-miR-940, hsa-miR-99b-5p

microRNA set: beta-Alanine metabolism
